Gene set: PMC10838202__F5
Species: Homo sapiens
Database: Harmonizome dataset PFOCR Pathway Figure Associations 2024
Description: mRNA-seq results of KEGG pathway enrichment analysis and western blot results (Pathway Figure Optical Character Recognition, )
Study: PMC10838202
Link: https://pfocr.wikipathways.org/figures/PMC10838202__F5.html
Set type: pathway
Association: protein-pathway associations extracted from figures in published literature
Measurement: association by literature curation

Genes (7):
APP, DES, MAFK, NGF, TIRAP, TNF, TRA
